Organism: Mus musculus
Source: Gene Ontology annotations
Aspect: molecular function
Evidence codes: IBA biological aspect of ancestor

Genes annotated directly (2):
- Bco1 (beta-carotene oxygenase 1): enables, IBA
- Bco2 (beta-carotene oxygenase 2): enables, IBA

GO term: carotenoid dioxygenase activity
Catalysis of the oxidative cleavage of carotenoids.
Identifier: GO:0010436
Parent terms: is a oxidoreductase activity, acting on single donors with incorporation of molecular oxygen, incorporation of two atoms of oxygen
Child terms with annotated genes: 9,10 (9', 10')-carotenoid-cleaving dioxygenase activity (1)
